Gene group: Clathrin/coatomer adaptor, adaptin-like, N-terminal domain containing
Species: Homo sapiens
Database: HGNC gene groups
Description: References: PMID:2495531, PMID:15261670, PMID:17041781, PMID:12086608.
Identifier: HGNC group 1493
Parent terms: subgroup of Armadillo like helical domain containing (ARMH)

Members (14):
- COPG1 (coat protein complex I subunit gamma 1)
- AP2B1 (adaptor related protein complex 2 subunit beta 1)
- COPB1 (coat protein complex I subunit beta 1)
- AP1G1 (adaptor related protein complex 1 subunit gamma 1)
- COPG2 (coat protein complex I subunit gamma 2)
- AP1B1 (adaptor related protein complex 1 subunit beta 1)
- AP4B1 (adaptor related protein complex 4 subunit beta 1)
- AP3D1 (adaptor related protein complex 3 subunit delta 1)
- AP4E1 (adaptor related protein complex 4 subunit epsilon 1)
- AP2A1 (adaptor related protein complex 2 subunit alpha 1)
- AP2A2 (adaptor related protein complex 2 subunit alpha 2)
- AP1G2 (adaptor related protein complex 1 subunit gamma 2)
- AP3B1 (adaptor related protein complex 3 subunit beta 1)
- AP3B2 (adaptor related protein complex 3 subunit beta 2)
